# glutamate-cysteine ligase catalytic subunit binding

Organism: Aspergillus nidulans FGSC A4
Source: Gene Ontology annotations
Aspect: molecular function
Evidence codes: IBA biological aspect of ancestor; IEA electronic annotation

Binding to the catalytic subunit of glutamate-cysteine ligase.

Genes annotated directly (1):
- ANIA_02514 (putative gamma-cysteine synthetase regulatory subunit): enables, IBA; IEA

Identifier: GO:0035226
Parent terms: is a enzyme binding
